Organism: Homo sapiens
Source: Probes & Drugs

Targets (11):
- FBXO3 (F-box protein 3): biochemical pActivity 4.7
- FTL (ferritin light chain): biochemical pActivity 4.3
- NOS1 (nitric oxide synthase 1): biochemical pActivity 5.75
- CYP1A2 (cytochrome P450 family 1 subfamily A member 2): biochemical pActivity 4.5
- LMNA (lamin A/C): biochemical pActivity 8.49
- APEX1 (apurinic/apyrimidinic endodeoxyribonuclease 1): biochemical pActivity 4.35
- TSHR (thyroid stimulating hormone receptor): biochemical pActivity 5.3
- LEF: biochemical pActivity 4.5
- CHRM1 (cholinergic receptor muscarinic 1): biochemical pActivity 7.55
- CYP3A4 (cytochrome P450 family 3 subfamily A member 4): biochemical pActivity 5.5
- MAPT (microtubule associated protein tau): biochemical pActivity 4.6

Compound: PD074440
